Organism: Homo sapiens
Source: Harmonizome dataset Pathway Commons Protein-Protein Interactions
Set type: interacting protein
Association: protein-protein associations from low-throughput or high-throughput protein-protein interaction data
Measurement: association by data aggregation

Genes (703):
RUVBL2, PSMC3, EEF1A1, SNRPF, DNM2, KPNA1, RBM45, NUP205, RPLP0, PSMD12, KHSRP, ADNP, LGALS3BP, NSUN5, AHNAK, ANXA7, MSH6, FASN, XRN2, U2AF2, MATR3, SNRNP70, CAPG, MTA2, GMPS,
NRG1, STAT3, IPO5, EXOSC10, CLASP1, ELP1, SNRPA, RPL23, NCBP1, HELLS, POLR3E, MYO15B, UBL4A, UPF3B, MAP2K7, CENPF, ELAVL1, DDX3X, RO60, TRIP13, RPS13, HDLBP, NUP160, DDX47, UPF2,
GCK, ETV6, RXRB, TPR, ERCC6L, CCT7, FARSA, CUL3, TMPO, NUP188, COPG2, LMO7, MPP2, TUBA4A, CORO1B, INTS6, SUMO3, CCT4, PYCR1, PSMD5, RBM39, NDUFB4, ATP5F1A, TP53, UBA5,
UBE2S, MYO1D, NBN, SLC25A4, HSPD1, IPO9, CHD1L, NUP214, RPL11, ACTR1A, BRD8, DDX19A, NUP153, ATP2A2, SNRNP40, LRRC47, SMARCE1, RFC3, EPPK1, PARVA, KPNB1, NUCLEOLIN, EHD1, MYL6, TRUB1,
DDX42, HACD3, MDN1, NF1, SMN2, RPS4Y1, TUBGCP3, NUP37, CDC73, RACGAP1, TPX2, TOR1AIP1, RANGAP1, NAT10, INTS1, IGKC, SLC25A1, C1QBP, UBE3C, DCTN2, RPS14, PRPF19, ALYREF, SMARCA5, PRKDC,
CDC23, SHC1, BCLAF1, SMARCD1, DDX6, CNOT3, ZC3HC1, LMNA, GEMIN2, WDR33, STAB1, SRSF3, NFKB2, HLTF, WASF2, PELO, RPL22, RFC5, HUWE1, COX6C, THOC1, RBBP5, GPS2, DNM1L, OXSR1,
NUP43, GULP1, SPTAN1, SFI1, UBC, DNAJA1, U2AF1, KIF2C, HSPA6, CHD8, CUL1, MED12L, RPS19, SF3B1, NUP133, DMAP1, THAP1, HSPA8, SART1, NIBAN2, RAN, SF3A2, PTBP3, EXOC2, NXF1,
MYL1, UMPS, PTCD3, MED12, ANLN, VCP, CAPZA1, TUBA1A, CCNB2, BID, COPB2, COQ8A, POLR3D, HNRNPM, TRIM21, GSDME, AP2M1, TANC2, KPNA3, BUB3, STK24, AIFM1, PSMC1, NACC1, NUP93,
HNRNPC, SRP68, MARK2, FHOD1, HNRNPH1, RPL31, HNRNPA2B1, TRAP1, CARD10, AURKB, PICALM, TLN1, DOCK5, CYFIP2, HDAC2, HNRNPR, RNF130, IQGAP1, NUP62, RCOR1, SLFN5, RPS6KB2, SMC1A, ABCE1, HNRNPF,
RAVER1, HIP1R, WDR18, WRNIP1, RTCB, GTF2I, TBL1XR1, ILF2, UBE2N, BRD4, HNRNPH3, PSMD3, SCAF8, ANAPC7, PSMC2, COPA, PARP1, UBN1, ACSL5, ORC2, EIF3L, PAK4, SF3A3, RPS27, SRSF9,
RPS6KA4, PRPF6, IGHA1, VPS33A, SCRIB, PGM3, YLPM1, DDX5, LIMS1, BUB1B, COPS5, USP24, GTF3C2, RFC4, TUBG1, STAG2, PRP4K, HSP90AA1, PFKP, NIPBL, IPO7, NAT1, PCNA, HDAC1, MTREX,
ACTB, PFKM, DPM3, ACTR2, LAS1L, PUM1, SETX, PRPF8, DDB1, PSTPIP2, YME1L1, SNRPD3, SCYL2, CPSF1, GEMIN4, GTF3C5, TUBA1C, EIF3I, NOMO2, MSH2, SRRM1, H2AC19, ARHGEF1, SIN3A, KDM1A,
ERAL1, CSTF3, SUMO1, EPS8L2, NONO, PCNT, MSH5, EHD4, DHX16, PLK1, SUMO2, DYNC1H1, CALML5, SEC23A, DSP, NCAPH, DEPDC7, EIF3G, RPL10A, SMC4, RPS11, MED4, TRRAP, H2BC3, SRSF1,
CAMK2G, EIF4A2, PSMD13, NCBP2, NUDT21, POLR1C, RPL24, EXOC4, SNRPE, POM121, NCOR1, SRSF6, NEDD8, UPF1, ORC3, SNRPD1, ANAPC1, TUBB4B, NUP88, MVP, PSMC4, SNAPC4, MYO1C, RAD18, DIDO1,
MAGEE2, SUGT1, RUVBL1, SMAP1, SRSF5, ACTR1B, RPS3, MAP7, SSUH2, POLD1, MOGS, TUBB, SNRPB, PSMD11, GNAS, AP1G2, CDC40, PTGS2, RBM17, BCAS2, IQGAP3, RBBP7, TAF5L, CKAP5, SNRPG,
HNF4A, ITPK1, PPP2R1A, MAD1L1, CCT6A, ACTL6A, RFX1, SF3B2, HAUS7, UNC45A, CDC16, LRRC40, ARHGEF2, ETF1, AP3B1, SMCHD1, WASF1, PSMD6, DRG1, SMC3, EWSR1, TARDBP, DDX39A, RNPS1, EIF2B4,
KPNA4, CCT8, EIF4A3, VPS33B, COPG1, BAZ1A, CDC20, SFPQ, RANBP2, GNB3, DTYMK, SSR4, NTPCR, NUF2, ANAPC2, ATP5PO, RFX5, GTPBP1, COPB1, IPO8, PLEC, CWC15, CPSF7, KHDRBS1, KIF2A,
LENG9, SMC2, NUP35, PHGDH, TSG101, RBM7, SLBP, GEMIN7, UBE2M, MELK, CNOT10, SEPTIN9, RPL19, BZW1, FUS, MRE11, ARCN1, MMS19, EIF4E, HNRNPK, DHX38, EIF4B, RPL3, HNRNPU, CNOT1,
ARID1A, UBD, TUBGCP4, CNOT12, KPNA5, NPM1, RALY, ELF2, PRPF3, NDC80, NSF, DDX17, MYO1B, RPS8, KIF21A, HSP90AB1, CDK1, USP10, SNRNP200, CHEK1, FAF1, PNPT1, CDKN2AIP, TUFM, ACTG1,
PLRG1, XPO1, AHCTF1, SEC13, ROCK2, SRP72, ACLY, SAMHD1, EXOC5, RBM8A, ZBTB7C, ALDH8A1, TLN2, USP39, VIM, SPEN, COPE, CDC27, RFC2, SF3B3, BUB1, MYH9, MAP2K4, SEC24C, PSMD2,
XPO5, VPS36, PYGB, CCNB1, BRD2, UCHL5, EEF1G, DDX39B, EFTUD2, SF3A1, CYFIP1, HBS1L, BTAF1, PARVB, HIRA, VPS4A, ESPL1, MCM3, PKN2, SNX2, RPS23, SUPT16H, SRSF2, NUDC, DDX19B,
RNF17, SLC25A5, SHROOM3, RPS16, SRSF4, PTBP1, RPS2, DOCK8, PPP1CA, TMOD3, BRD7, SLC25A22, KIF4A, RPS20, RPS15A, YWHAE, ABCF1, RPS3A, LRRC1, CPSF3, MACF1, RBMX, AFG3L2, NCLN, LDHB,
VPS51, KANSL1, PRCC, FERMT1, EXOC7, CTNND1, CDC5L, LRRK2, SRSF7, TUBGCP2, EEF2, LBR, YEATS4, EIF5B, TRMT1L, MAGOH, GATAD2A, TNFAIP2, MTA3, PKM, THRAP3, EHMT1, ARFIP1, EDC4, SENP3,
PTBP2, NRF1, PHB1, WDR5, EIF4G2, SRSF11, SNRPA1, MTHFD2, SNRPD2, CCT3, LDHAL6A, INTS3, HSP90B1, SNX12, EIF4A1, PDLIM7, HIC2, GCKR, ABCF3, AP1B1, ENAH, RPL13, PSMC5, SIRT7, CDK9,
NEK9, PPFIA1, TNPO1, TIAL1, SMARCC1, RACK1, RBM4, HSPB1, SMARCC2, CPSF6, PSMC6, FEN1, MAGED2, SUZ12, NEK6, RPS7, HK1, EIF2D, ECT2, SLC25A6, KIF11, SRP54, EPB41L3, ZNF638, EED,
SREK1, RAD50, SYMPK, EIF2S3, NUP98, KPNA2, SNW1, USO1, GEMIN5, NELFB, DYNC1LI1, TWF1, ACTA1, KNL1, NCAPD2, GOLGB1, RPS5, CDK2, MED16, NUP85, SMARCAD1, ANXA11, TRIM28, GAPDH, SNUPN,
NUP155, RIF1, HSPA5, TAF15, DYNC1LI2, PPM1D, CLINT1, PCBP1, RNF32-DT, ARGLU1, CHERP, SMARCB1, PNN, LRWD1, LDHA, INTS8, SFXN1, CSE1L, RPL12, DIAPH1, MYBBP1A, DIS3, SLC25A11, EIF3B, CPSF2,
SEH1L, PHAX, CCT2, CTNNA1, FANCI, U2SURP, RPL23A, NEK7, GEMIN6, CCT5, FANCD2, AGO2, GCN1, AFG2A, CNP, PSMD1, ERCC1, TP53BP1, HSPA12A, SPTLC1, DDX41, RBBP4, AKAP8, TCP1, DDX20,
SPTBN1, RPL14, PCBP2

Gene list: NUP107
nucleoporin 107kDa. This gene encodes a member of the nucleoporin family. The protein is localized to the nuclear rim and is an essential component of the nuclear pore complex (NPC). All molecules entering or leaving the nucleus either diffuse through or are actively transported by the NPC. Alternate transcriptional splice variants of this gene have been observed but have not been thoroughly characterized. [provided by RefSeq, Jul 2008] (NCBI Entrez Gene Database, 57122)
Link: http://www.ncbi.nlm.nih.gov/gene/57122
